Gene set: IGROV1
Species: Homo sapiens
Database: Harmonizome dataset BioGPS Cell Line Gene Expression Profiles
Set type: cell line
Association: gene-cell line associations by differential expression of gene across cell lines
Measurement: gene expression by microarray

High expression (635):
SLC34A2, NOS1, SPP1, PLEKHA1, SCN2A, KCNJ16, FGF18, LEFTY1, NFKB2, MMP7, MTA2, RBKS, HS6ST1, ACE2, PARD6B, PAX8, NID2, FOXJ1, MBL1P, SLC12A3, DLX5, DLX6, SLC3A1, PRODH, KCNC4,
BTNL8, CAMKMT, KCNJ2, TNF, FCGBP, CDH5, KRT24, ZNHIT2, CCN3, CYP2C18, SALL1, CC2D2B, POU3F3, CBX8, TRPC6, PRRX2, SHC3, ARSL, HOXD3, FOXO1, LIN28A, ACVR1B, ZDHHC8BP, HOXB5, CLINT1,
SPON1, PGBD5, COBLL1, GPRC5C, ANK1, PCSK5, SEMA4A, CYP2C9, DPP4, ATP7B, PGM5, CLUL1, CHST7, TGM3, ZHX2, HOXB6, TMEM187, MFAP5, PARG, PTPN3, BABAM2, MECOM, LAMC1, NYX, ZHX3,
TCTN3, DNASE1L1, FXYD2, MFHAS1, LAMA5, SPTBN2, ZNF395, SCAMP2, PSORS1C2, TLN2, ZFP36L1, UTRN, SPRY1, PRKAB1, NEUROG3, MXD4, SPRY2, EVA1B, JAG1, RNASET2, WDR91, ERBB4, FAS, MYOZ1, NR2F2,
HNF1B, GNAI1, APLP2, FZD7, B9D2, TNFRSF11B, FRMD4A, BARX1, FAM107A, SOX17, CCDC198, CLDN16, VAV3, ADAMTS9, SEMA3D, LY9, CCR10, GRB7, SUOX, DEFB1, STMN3, TMPRSS4, PLCL1, ZBTB10, SEMA4G,
INCENP, WNT7A, FZD4, NFAT5, KCNA2, PIK3R2, TOX3, MEGF6, ALG12, ERMP1, STAT3, GIPC1, IGF2BP3, HIPK2, CCNG2, MTMR6, SIPA1L3, PRKCZ, CLDN1, CLSTN1, TACC2, AGRN, TGFBR2, SLC26A2, TYK2,
HOXB7, MPI, PCGF2, ITPA, ID4, NSFL1C, GLA, COL18A1, HOXD9, COG7, CCL16, BCL7C, STRN3, PLXNB2, CYREN, ANXA4, UBA1, SEMA6A, CBX6, MYOZ3, HPSE2, ADGRL2, NMNAT2, CRYM, MYLIP,
FAM149A, PNOC, CA2, BAIAP2L2, PITPNM1, TMOD1, ATP8A2, UNC93A, PDZK1IP1, DRC3, SOD3, KCNN1, NPL, TNK1, EPHA4, PTPRS, PELI2, RAB3B, MST1L, FBLN2, NEK3, TGFBR3, OR7C1, SLC16A10, HLA-DMB,
CAPN9, DNM2, BFSP1, FOLR1, HSD17B8, MPST, ING1, CARMIL1, RAP1B, MINDY2, LGR4, TCF25, SLCO4A1, ETHE1, PAX2, DUSP6, TTLL4, SLC25A1, POGLUT2, GSTT1, SOX13, KCNK5, DMTN, NRIP1, LDLR,
NAA40, RASL11B, DDX52, KCNK1, AP2A2, KRT19, MVK, CYTH2, CDR2L, KHDRBS2, PKP4, LRRFIP1, MFGE8, DOCK1, CA5BP1, CAT, ZNF286A, SRGAP2, PRKX, GLS, FNDC8, TBC1D12, IGFALS, SGK2, TRH,
PHOX2A, ARHGEF3, GRPR, FXYD6, SEMA4D, MLLT3, CLDN3, PECR, GPX7, TBX6, CBY1, SCAF11, SOX4, SQLE, WNT8B, OR2F1, PARD3, KDM3B, ATP5IF1, DZANK1, BSG, CTDSP1, RPL12, RESF1, MERTK,
KIRREL1, GLUD1, TTC23, IFITM2, GPRC5B, PRCP, PTPA, PHLDA3, PNRC1, ZNF443, TKT, TLE3, ENC1, UBXN4, SARS2, DEAF1, CD320, HOXB2, LMO4, TES, RAB40B, RPL3, PPP1R9A, SCARA3, BICC1,
DDX31, SLPI, FLRT3, FBXO34, PRSS50, CDK16, FARP1, ELK4, CYFIP1, IRF3, INAVA, ITGB4, RTEL1, MMP11, SORBS1, SLC37A1, ENTREP2, LDAF1, SLC16A5, MMP15, MST1, BMP6, PDK4, ADORA1, PNMA8A,
SLC1A3, GUCA2A, BAHCC1, LIPG, ZFYVE9, PTAFR, WDR59, TSPAN12, KDM4A, RASSF7, MAP3K1, LRBA, ATG5, SREBF2, CUL7, PGD, ATG9A, CTH, FBL, CASKIN2, NUAK1, HOXB9, KDELR1, TERF1, TJP2,
PPP2R1A, RBPMS, SSH3, TPCN1, PLCXD1, SLF2, PIK3R1, MISP, GMPPA, SRSF6, GNAQ, PYGL, IER2, ZNF532, IFITM1, MPHOSPH8, RABL6, CDC42EP2, APEX1, PTPN9, CCNI, ATP11A, CYBA, DCPH1, NOSIP,
CCDC22, TPP2, VAX2, ZNF343, LRRC61, ASRGL1, EGR1, MINPP1, SPTLC2, NUTF2, PPM1B, IL23A, MTSS1, NELL2, CA5B, CASP2, C1orf115, HLF, FOLR3, MAMLD1, CFD, CES3, TNFSF13, LGI2, INA,
ZNF467, CXCL14, CIDEB, HGD, MKNK2, DLG3, HSPG2, KIF13B, ETV4, PBXIP1, MANSC1, FNBP1L, CP, SLC25A37, KCNA6, CELSR1, IL18, HNRNPL, PMF1, SUCLA2, SLC48A1, DAPK1, RMND5A, PAFAH1B2, WASF3,
WWC1, DHRS12, CKS2, FKBP8, RAP2A, MEX3D, WNT6, FGFR1, JAK2, DNAJC15, GTF2E1, DUSP5, PDIA4, GLUD2, RAB3D, ACAA2, VCL, KLF5, ESYT1, CTSV, STAU1, BAK1, RIPK2, B4GALT1, AHCY,
DPYD, SH2B2, PNPLA6, RTL10, SLC38A2, GGT1, TSPYL2, HOXD1, PLLP, MAL, ACOX2, IRF8, IRX5, BCL7A, RUFY2, VWA1, PTMS, BST2, PPP1R1A, NCAM1, THNSL2, ZNF552, PTCH1, POLRMT, OSGEPL1,
SMAD1, RBMS2, POU5F1B, TLE2, SPRY4, RNPEP, CBS, ARAP3, TCTN2, ARFGEF1, VGLL4, COL4A2, CIB1, NAGA, NOCT, ABHD11, SNX5, DIAPH2, CRYL1, DOK4, KIF1B, CST3, BDH2, NKX3-2, TOM1L1,
COL4A1, PRRC1, PEX13, NT5C, DNMT3B, KDM5B, MNX1, SLC39A4, MARK2, SPSB3, KANK2, XPC, KAZN, FOXC1, NFKBIE, STK11, ADCY6, HLA-DMA, PIK3IP1, COLEC12, SH3GL3, GPC3, LOC100505650, FGF9, PRRG2,
TCF7L1, KNOP1, POLD4, PNP, CD24, LAMB1, CCNL2, RIN2, GTF2H4, AKAP8L, CTNS, STAT6, ABHD14A, ASB9, PRPF6, SELPLG, CPD, HEBP1, ADAM10, CSNK2A1, SMU1, CTDSPL, HS1BP3, TOB2, OTUB1,
QTRT1, TRIB1, APOM, TRIP10, TAF4, NHEJ1, VIPAS39, CHRD, ZNHIT6, TCIM, SNX2, PIR, LSR, GSDMD, HMGCR, GPC4, TMEM161A, ITPKC, EEF2, TPD52L1, MVD, CCNG1, TSPO, HES1, CDC42BPB,
CACFD1, HSD17B11, LIF, PPP1R10, COQ9, SEZ6L2, STX3, PTOV1, TTC17, NEDD9, SLC6A6, SNUPN, HSP90B1, PGPEP1, SCEL, TRIM9, EVC, PDE9A, OPLAH, HAVCR1, NCF2, ADAP2, STC1, PDGFD, IL1RN,
ALDH4A1, KIF18A, ERG28, PUM1, ZNF586, ZMYM3, SCAND1, PRKCB, ZNF32, ARAP1, MAP2K6, IFITM3, PLBD1, RRAS2, ZFP64, BBC3, UBE2I, NUDT9, FZD3, ISYNA1, KIR2DL2, BMPR1B, PEF1, CEBPD, GLT8D2,
AFDN, DDRGK1, SLC34A1, RIN1, SSR2, ROR1, TMEM160, DOCK6, ZNF428, FOSL2

Low expression (382):
GLYR1, MAFK, LSG1, SLC25A46, SLC20A1, LTN1, MSH6, SIRT5, UBE2L6, EBP, RAD1, PITPNA, PIK3CB, OGG1, TSHB, KPNA1, PCNT, MTRF1, ARMCX6, SMCP, SLC36A1, THOC7, JAK1, COX17, S100A14,
MRPL42, IDH3A, UBE2N, ARMCX3, IREB2, KRR1, AMPD3, SMIM8, CPNE1, JMJD6, NSF, ATG3, RAB7A, BNIP2, TTPAL, RNASEH1, CHUK, GPATCH1, FLOT1, MECP2, SMAP1, BECN1, C9orf40, UBE2V2, TMEM9B,
CYCS, CCND3, CMAS, ADGRB2, USP12, IL10RB, OSBPL11, CHCHD3, SMARCA2, NME4, SLC25A32, AGO1, PCMT1, SEC31A, PDCD10, DST, SECTM1, BANP, SLC35A2, ABCF1, ATP5PF, PEX3, RCAN1, ZBED8, USP13,
RHOBTB3, FGF22, SKIC3, ATR, CMC2, HSPA8, MFSD1, PLSCR1, POLR2D, MTNAP1, GLRX2, GBE1, TRMT61B, SNIP1, APTX, ZBTB18, CENPQ, NUBPL, TIMM17A, SLC35A5, ZNF516, CD82, ATP13A3, STK17A, TFAM,
NUDT6, DENR, PDSS2, TTC1, EIF2B3, TRIM44, URGCP, NAA50, ACAT2, TLE4, TXNDC9, IFT27, KCND1, EED, TCFL5, EPHB3, TBC1D4, KHDC4, LPAR2, MCTS1, CMPK1, ACTL6A, CCNC, ACTL8, RAB3GAP2,
DNAJB6, NAPG, TTC39A, QTRT2, MEIS1, LTBP3, TVP23B, NRBF2, KCNJ14, LAMA2, CEP63, MICALL2, KCTD7, CRYBG3, ATXN7, TANK, HMGN4, MT1G, CHMP2B, ROM1, SAR1B, MSH3, MMP9, CTNNBL1, ESRRB,
SKIC2, ETV1, PPARD, TMCO1, MASP1, WWC3, MARCKS, MSL2, MRPS10, P2RX5, RECQL, MYD88, AVEN, ELAVL4, NR1H4, TRAV8-3, ROCK1, RPS21, SORL1, MAP3K7, RALA, PPP1R12A, AGPAT5, BRD8, DNTTIP2,
TEKT2, METTL4, ATOX1, CMTM6, WASHC3, LYRM2, TGFB1, MORC4, SLC39A8, CCSER2, HLX, UBE4B, AMMECR1, AKT3, SLC39A9, MRE11, ZFR, GLRX, ZMPSTE24, ACYP1, CUL9, RABGGTB, DNAJA1, SFXN1, GOLGA3,
SELENOT, CNTFR, POLR2K, SCRN3, PPP1R2, ZMYND8, BLTP3B, PDCD2, TBX21, HSD3B2, UBA2, MLNR, CUL3, ATXN10, MLH1, AZI2, TAP2, BTBD1, ULBP2, CBR3, OSTM1, CDADC1, ABHD5, TEX261, MCUR1,
TEX2, TIPARP, PSMB8, PARP3, MT1E, MSRA, S100A3, C6orf62, MTARC2, ZCCHC10, GTPBP8, H2BC6, RGS9, RAD51C, TFF1, TSEN2, ARHGEF1, OAZ1, ZKSCAN4, HCCS, EBNA1BP2, GALNT1, GNPTAB, CIRSR, DNAI1,
ZDHHC3, RB1CC1, PLOD2, GAPDHS, PPIA, MT1H, CYTH1, HNRNPAB, SLC35G2, YRDC, ZC3H7A, EPS8, MBNL1, EOGT, POT1, PPT1, BZW2, CDK13, BACE2, MT1HL1, TNFAIP8, TOR1A, LARP4, PSME3IP1, FAAP24,
WDR44, GULP1, UBA7, MDFIC, PSME3, ELOC, RNGTT, C10orf88, ARHGEF40, RCBTB2, DHX16, PODNL1, FAM50B, ILRUN, MAN2A1, GIN1, CCDC15, MRPS11, CLDND1, IKBKB, KLHL20, IRS4, ATG12, RAB28, HHAT,
FBXO11, TRIT1, URB2, MYL2, IDI2-AS1, TRIM68, TMEM14B, WNT16, MCCC1, ACADM, PSMD2, NFIB, PLP2, NDUFC2, ARIH2, DMPK, DLK1, ENPP1, GALK2, CHPT1, BARX2, GNAZ, SDHB, SGCA, MTRR,
USP32, CLIP3, SLC35C1, SLC30A9, IMPA1, NDUFAB1, MFN1, NOS2, IDUA, SMPD3, DUSP12, GTF2F2, MRPS22, KCNJ5, VPS35L, SUPT4H1, DDX27, FH, TCP11, MRPL13, ZNF267, QDPR, ARL8B, ASB1, BTN2A2,
MYCNOS, MSANTD2, HAT1, SSBP1, ISL1, MT1F, NMD3, CAPG, RASA1, NXPE3, DCUN1D1, APPL1, PPIP5K2, ZPR1, RPP40, RRAGC, DDI2, FAM13B, MIOS, COPS6, KIR2DL3, CHD1, HACD1, ACVR1, GOSR2,
ST6GALNAC2, C9orf78, ITGAE, NR1D2, EIF3J, TGFBR1, RABEP1
